Set: XY Female
Species: Homo sapiens
Database: Enrichr library Rare Diseases AutoRIF Gene Lists
Set type: genes associated with a disease
Resource: https://amp.pharm.mssm.edu/geneshot/

Genes (69):
- ACVR1 (activin A receptor type 1)
- AGTR2 (angiotensin II receptor type 2)
- AMH (anti-Mullerian hormone)
- AMHR2 (anti-Mullerian hormone receptor type 2)
- ANGPTL2 (angiopoietin like 2)
- APOE (apolipoprotein E)
- ATR (ATR checkpoint kinase)
- ATRX (ATRX chromatin remodeler)
- BOC (BOC cell adhesion associated, oncogene regulated)
- BRCA1 (BRCA1 DNA repair associated)
- CCS (copper chaperone for superoxide dismutase)
- CGA (glycoprotein hormones, alpha polypeptide)
- CTNNB1 (catenin beta 1)
- CYP11B2 (cytochrome P450 family 11 subfamily B member 2)
- CYP17A1 (cytochrome P450 family 17 subfamily A member 1)
- DHH (desert hedgehog signaling molecule)
- DMD (dystrophin)
- DMRT1 (doublesex and mab-3 related transcription factor 1)
- DMRT2 (doublesex and mab-3 related transcription factor 2)
- FANCA (FA complementation group A)
- FGF9 (fibroblast growth factor 9)
- FOXL2 (forkhead box L2)
- FRY (FRY microtubule binding protein)
- GPI (glucose-6-phosphate isomerase)
- H2AX (H2A.X variant histone)
- HGF (hepatocyte growth factor)
- HP (haptoglobin)
- HPRT1 (hypoxanthine phosphoribosyltransferase 1)
- HSD17B3 (hydroxysteroid 17-beta dehydrogenase 3)
- LHCGR (luteinizing hormone/choriogonadotropin receptor)
- LMX1B (LIM homeobox transcription factor 1 beta)
- MAP3K1 (mitogen-activated protein kinase kinase kinase 1)
- MAP3K4 (mitogen-activated protein kinase kinase kinase 4)
- MAS1 (MAS1 proto-oncogene, G protein-coupled receptor)
- NPS (neuropeptide S)
- NR0B1 (nuclear receptor subfamily 0 group B member 1)
- NR5A1 (nuclear receptor subfamily 5 group A member 1)
- NR6A1 (nuclear receptor subfamily 6 group A member 1)
- ORC4 (origin recognition complex subunit 4)
- PFKP (phosphofructokinase, platelet)
- PGD (phosphogluconate dehydrogenase)
- POMC (proopiomelanocortin)
- PTER (phosphotriesterase related)
- RB1 (RB transcriptional corepressor 1)
- REN (renin)
- RSPO1 (R-spondin 1)
- SACS (sacsin molecular chaperone)
- SF1 (splicing factor 1)
- SOX10 (SRY-box transcription factor 10)
- SOX9 (SRY-box transcription factor 9)
- SRD5A2 (steroid 5 alpha-reductase 2)
- SRY (sex determining region Y)
- STAR (steroidogenic acute regulatory protein)
- STS (steroid sulfatase)
- TAT (tyrosine aminotransferase)
- TBX4 (T-box transcription factor 4)
- TES (testin LIM domain protein)
- TF (transferrin)
- TFRC (transferrin receptor)
- TSPYL1 (TSPY like 1)
- TYR (tyrosinase)
- USP9X (ubiquitin specific peptidase 9 X-linked)
- USP9Y (ubiquitin specific peptidase 9 Y-linked)
- UTY (ubiquitously transcribed tetratricopeptide repeat containing, Y-linked)
- WNT4 (Wnt family member 4)
- WNT7A (Wnt family member 7A)
- WT1 (WT1 transcription factor)
- ZFY (zinc finger protein Y-linked)
- ZNRF3 (zinc and ring finger 3)
